# Cpppaaa

Organism: Caenorhabditis elegans
Source: WormBase anatomy annotations

Embryonic cell of pedigree Cpppaaa.

Genes expressed here (3):
- hcp-3 (Histone H3-like centromeric protein hcp-3): uncertain, WBPaper00005281
- hlh-1 (Myoblast determination protein 1 homolog): WBPaper00001358; WBPaper00002044
- pha-1 (F-box domain-containing protein;FTH domain-containing protein): WBPaper00002047

Identifier: WBbt:0006011
Parent terms: is a body wall muscle cell from C lineage; is a embryonic cell; is a DLR muscle
